Organism: Dictyostelium discoideum
Source: Gene Ontology annotations
Aspect: molecular function
Evidence codes: IBA biological aspect of ancestor; IEA electronic annotation; ISS sequence or structural similarity

Genes annotated directly (6):
- DDB_G0275351 (hypothetical protein): enables, IEA
- DDB_G0281839 (BOP1, N-terminal domain-containing protein): enables, ISS; IEA
- DDB_G0289415 (hypothetical protein): enables, IEA
- rplP1 (60S acidic ribosomal protein P1): enables, IBA
- rplp1B (60S acidic ribosomal protein P1 beta): enables, IBA
- wdr12 (NLE domain-containing protein): enables, IEA

Further genes annotated to more specific terms (36):
- abcE1 (4Fe-4S ferredoxin, iron-sulfur binding domain-containing protein)
- cinC (elongation factor 2)
- DDB_G0268518 (hypothetical protein)
- DDB_G0268758 (hypothetical protein)
- DDB_G0275581 (hypothetical protein)
- DDB_G0276843 (hypothetical protein)
- DDB_G0278179 (DNAJ heat shock N-terminal domain-containing protein)
- DDB_G0278471 (hypothetical protein)
- DDB_G0279487 (GCN1-like protein)
- DDB_G0285529 (hypothetical protein)
- DDB_G0285531 (hypothetical protein)
- DDB_G0288609 (hypothetical protein)
- DDB_G0289583 (DUF814 family protein)
- DDB_G0290029 (C2H2-type zinc finger-containing protein)
- DDB_G0293938 (hypothetical protein)
- denr (density-regulated protein)
- derl1 (hypothetical protein)
- derl2 (hypothetical protein)
- efbA (elongation factor 2)
- eftud1 (band 7 family protein)
- eIF1 (eukaryotic translation initiation factor 1)
- eIF2s1 (eIF-2 alpha)
- eIF3s12 (eukaryotic translation initiation factor 3, subunit 12)
- eif5a (eukaryotic translation initiation factor 5A)
- eIF6 (eukaryotic translation initiation factor 6)
- gpbB (hypothetical protein)
- guf1 (GTP-binding protein)
- nmd3 (60S ribosomal export protein)
- nvl (AAA ATPase domain-containing protein)
- rnf160 (RING zinc finger-containing protein)
- sec61a (SecY family protein)
- snrpb (LSM domain-containing protein)
- srp68 (signal recognition particle 68 kDa subunit)
- srp72 (signal recognition particle 72 kDa subunit)
- srpR (signal recognition particle receptor alpha subunit)
- upf1 (regulator of nonsense transcripts 1)

GO term: ribonucleoprotein complex binding
Binding to a complex of RNA and protein.
Identifier: GO:0043021
Synonyms: protein-RNA complex binding; ribonucleoprotein binding; RNP binding
Parent terms: is a protein-containing complex binding
Child terms with annotated genes: signal recognition particle binding (5); ribosome binding (29); snRNP binding (1); preribosome binding (2)
